tracheal disease
Rattus norvegicus, Alliance of Genome Resources disease annotations

Diseases involving the TRACHEA.

Identifier: DOID:3225
Synonyms: tracheal diseases; tracheal disorder
Parent terms: is a respiratory system disease; is a upper respiratory tract disease
Child terms with annotated genes: tracheal stenosis (3); Tracheoesophageal Fistula (16)
Evidence codes: IEP expression pattern

Associated genes (2):
- Bmp4 (bone morphogenetic protein 4): marker, IEP PMID:16818050
- Fgfr2 (fibroblast growth factor receptor 2): marker, IEP PMID:15065023

Further genes annotated to more specific terms (19):
Qsox1 Shh Mycn Tbc1d32 Drd1 Fn1 Cplane2 Ctnna3 Zic3 Mims1 Tgfb1 Pcsk5 Hnf1b Ift172 Dync2h1 Nog LOC120103024 Gli2 Mycs
